GO term: central nervous system morphogenesis
Species: Macaca mulatta
Database: Gene Ontology annotations
Description: The process in which the anatomical structure of the central nervous system is generated and organized. The central nervous system is the core nervous system that serves an integrating and coordinating function. In vertebrates it consists of the brain and spinal cord. In those invertebrates with a central nervous system it typically consists of a brain, cerebral ganglia and a nerve cord.
Identifier: GO:0021551
Parent terms: is a anatomical structure morphogenesis; part of central nervous system development
Child terms with annotated genes: central nervous system formation (2)
Aspect: biological process
Evidence codes: IEA electronic annotation

Genes annotated directly (2):
- ERBB4 (erb-b2 receptor tyrosine kinase 4): involved in, IEA
- WNT1 (Wnt family member 1): involved in, IEA

Further genes annotated to more specific terms (2):
SPTBN1, TIGD5
